SP4 (Sp4 transcription factor)
Homo sapiens, ChEA3 tissue library, endocrine glands

Content: genes co-expressed with the factor in samples of this tissue

Co-expressed genes (300):
BACH1, RBM15, CHD1, SRP72P2, MID1, SMCR8, NCOA3, MAFG, ZSWIM6, RP5-1049G16.4, TSC22D2, PWWP2A, NBPF19, RNF169, EPG5, FHIP1A, RP11-18B3.2, CELF1, TP53TG5, OSBPL8, CHD2, CRY1, RPS3P2, MARK2P8, CBX5P1,
ATP13A3, HIVEP1, NR1D2, ZNF654, AC092881.1, CCNT1, ZBTB43, REST, PPP1R15B, SYS1, HIVEP2, CREBRF, CTD-2540L5.9, SQSTM1, MCTP1, ADAM20, SPAG9, KLHL21, ADNP2, RMND5A, MYSM1, ZNF644, ZNF805, SMG1, OMG,
NUP98, MAPK6, ZBED6, ANKRD50, CEP295NL, UHRF2, SRFBP1, MAPK6P3, KLHL11, RRAGC, GLI3, CBL, ZNF280A, BRWD3, ITPRIP, USP36, ARHGAP5, SUMO4, CDK5R1, FEM1C, FOXD1, ZNF800, ZNF670, PRNP, GOLGA2P11,
NAA11, AL109923.1, NAP1L4P1, MTND5P26, TNRC18P1, RAB3B, FTH1P15, GCNT7, TMED7-TICAM2, RP11-393I2.2, KANSL1, TYRO3P, TNFSF9, PEAK1, COLEC10, NOTCH2NLA, PUM1, CTD-2010I16.1, RP11-59E19.3, AC002400.1, TAF4B, ADAM20P3, MAGEA3, RELT, ZFHX3,
AC002075.3, MAP3K9, GABRQ, FOXJ3, SKIL, DIPK2A, ZNF697, PALM2AKAP2, NOTCH2, RBM12, SPTY2D1, RBM27, ZCCHC2, SIRT1, HECA, TRIML1, OTUD3, CEBPB, GAD2, SETP6, NBPF10, DOK5, RP11-767N6.2, TRIM33, POTEM,
ADORA2B, MPP3, LRRC37A15P, ETF1, NFAT5, GEM, SWT1, AL136097.1, CTD-2083E4.5, PDHA1P1, TMPRSS11F, MFAP3, YOD1, SCAF8, CYP4A22, MTCYBP32, NUFIP2, ZNF207, LINC00431, RNF103-CHMP3, ZBTB21, PAQR3, ZBTB11, RP11-397P13.6, NPM1P19,
AC008072.1, SON, RP11-529H22.1, ZNF878, ZNF324, GNA13, NPAT, TUT7, CTD-2102P23.1, LARP1B, IL20, KLF7, FKBP15, RP11-1070B7.3, RLF, ANO3, RP11-78F17.3, ST13P12, RP11-737O24.3, BAGE2, KRT18P7, RP11-299H22.3, PHB1P12, LRTM3, NFIL3,
RLIM, RPSAP52, RP11-235P11.1, COX6A1P2, FNIP1, ADAM21, PTPRR, RNMT, RNF103, RP11-536L3.4, MMP3, RNF114, POLR3D, SBNO1, LCORL, TMPPE, MORC3, RP11-635N19.2, VPS18, ZNF473, MAGEA2, NIPBL, AC093616.4, ZNF460, UBR4,
SGCZ, ZNF808, HNRNPA1P68, HIF1A, PDE7B, IL13RA2, AC073109.2, GNPDA1, LONRF2P1, RP11-299H22.4, RND3, RP11-697E23.1, CLDND1, ZNF263, NBPF9, CSAG2, POU5F1P5, SPMIP2, RICTOR, SH3RF1, AC009303.3, NPIPB6, RP11-294C11.8, RELL1, LVRN,
HNRNPA3P9, B3GNT5, ARL14EPL, CTBP2P8, KLHL26, SMG1P3, GMEB2, MAGEB1, ZNF35, RP11-294C11.7, H1-6, RPRD1B, LIN54, POLHP1, GOLGA4, AC091813.2, KMT2A, RP11-328C8.2, DKK1, EXOC8, CNNM4, SPANXB1, SNAPC1, RP11-618P13.1, ATG14,
FAM241A, CBLIF, CCNT2, ZBTB34, CWC22, CCT5P1, DNTTIP2, AC004945.1, AC133644.3, MXD1, AC068491.3, TRIM37, ATG12, ZNF292, PTAR1, STX3, CTD-2287O16.3, RP11-294C11.1, ZBTB40, AC171558.2, RP11-201O14.1, EIF3FP1, OR4H6P, MEX3B, AC010240.2,
MTND4P32, GADD45B, MIMS1, OR4Q1P, PHF8, ZBTB26, EPHA5, C11orf87, KLHL15, ADCY10, NEDD4, PNRC2, RIC1, BLOC1S6, ADAM17, DDX6, RP11-294C11.3, IL24, LITAF, NF1P6, MAGEB2, ATF7IP, TATDN1P1, AC171558.1, SMG1P2
